Organism: Caenorhabditis elegans
Source: WormEnrichr library GO Biological Process GeneRIF Predicted zscore
Set type: genes predicted for the term from their co-expression with genes already linked to it

Genes (200):
aat-3, abts-3, acy-2, aex-3, apa-2, apt-9, arcp-1, B0198.3, bam-2, bug-1, C03H5.6, C26D10.6, C34F6.10, cab-1, camt-1, ccb-1, cdh-1, cdka-1, cest-19, cfi-1, cha-1, che-12, che-3, cla-1, clh-2,
cpna-5, ctbp-1, daf-19, daf-4, daf-5, ddr-2, dep-1, dgk-1, dgk-3, dgk-5, DH11.5, dmsr-8, dnbp-1, dop-2, dop-5, dpy-23, dre-1, dyn-1, egl-10, egl-19, egl-2, egl-8, exc-7, exp-2, F10E7.9,
F28E10.1, F32B5.7, F54G2.1, F57C7.4, fmil-1, frm-3, frm-8, gar-2, gbb-1, gbb-2, gcy-18, gcy-32, gfrl-1, glc-3, gogo-1, gpb-1, gpr-158, grk-1, H10E21.5, H11E01.3, hda-4, hif-1, hlb-1, ida-1, ilcr-1,
inx-1, jac-1, jip-1, jnk-1, jph-1, K02F2.5, K05F1.6, K09F5.6, kcc-2, kcnl-1, kcnl-3, kin-1, kin-2, kin-29, klc-2, klp-4, kpc-1, kvs-2, lad-2, lev-10, lgc-39, lgc-56, lge-1, lim-9, lin-14,
lin-17, lin-2, lin-59, lrch-1, lron-5, lron-6, madd-2, madd-4, magi-1, mapk-15, max-1, mec-1, mec-18, mfsd-6, mig-39, miz-1, mpz-1, nca-2, ncam-1, nep-11, nep-21, nlg-1, nlr-1, nrx-1, olrn-1,
pde-4, pghm-1, pitp-1, plc-1, plx-2, ptp-1, ptp-3, qui-1, R13H7.2, rbf-1, rgs-6, rhgf-1, rig-1, rig-3, rimb-1, rpm-1, rpy-1, sad-1, scd-2, shn-1, sipa-1, slo-1, slo-2, sma-9, snn-1,
spc-1, srsy-2, sup-37, syd-1, syg-1, T28D6.4, T28D6.5, tag-180, tax-6, tmc-1, tmem-132, toe-4, tpa-1, trk-1, twk-2, tyra-3, unc-10, unc-103, unc-104, unc-13, unc-14, unc-18, unc-2, unc-25, unc-36,
unc-41, unc-44, unc-49, unc-53, unc-58, unc-64, unc-7, unc-70, unc-73, unc-77, unc-79, unc-80, unc-9, W03G11.4, W05F2.7, Y54G2A.26, Y64G10A.7, Y73F8A.5, zag-1, ZC443.4, ZC581.9, zfh-2, zfp-1, ZK265.7, zoo-1

Set: protein targeting to ER (GO:0045047)
